GO term: forebrain astrocyte development
Species: Mus musculus
Database: Gene Ontology annotations
Description: The process aimed at the progression of an astrocyte that resides in the forebrain, from initial commitment of the cell to its fate, to the fully functional differentiated cell. An astrocyte is the most abundant type of glial cell. Astrocytes provide support for neurons and regulate the environment in which they function.
Identifier: GO:0021897
Parent terms: is a astrocyte development; part of forebrain astrocyte differentiation
Aspect: biological process
Evidence codes: IMP mutant phenotype

Genes annotated directly (2):
- Kras (Kras proto-oncogene, GTPase): acts upstream of or within, IMP PMID:22577135
- Nf1 (neurofibromin 1): acts upstream of or within, IMP (occurs in telencephalon; results in development of astrocyte) PMID:15944386
